Organism: Homo sapiens
Source: ChEA3 tissue library, cervix
Content: genes co-expressed with the factor in samples of this tissue

Co-expressed genes (300):
INAVA, GNA15, F11R, TTC9, SUSD6, MDFI, SPINT2, RAC2, PROM2, PTPN1, TMCC3, ETS1, GPR68, EHF, ATP8B1, FXYD3, CBLC, PFKFB3, TACSTD2, RYR1, ADAM19, DEF6, LAD1, MAPK13, RAP2B,
CD82, MTSS1, DSC3, MICALL1, SLC52A3, RIN3, SIPA1L3, SDR42E1, CRYBG1, ANO9, SH2B3, MREG, N4BP1, CD40, ARHGAP40, P2RY2, ADAM8, TP63, SPINT1, TMEM125, IL4R, ENPP4, PPARD, CTSH, CDC42BPG,
PLXNA2, IKZF2, CDS1, PCYT1A, EMP1, XDH, STEAP2, RGS12, TMEM40, SELENOW, VWA2, CDC42, ANKRD65, FAT2, GJB2, CLDN1, ZNF185, SFN, SDC1, LAMB3, SLC2A9, RNF19B, TNC, KRT5, EPHA1,
CTNND1, ACSS1, SYK, IRF6, NECTIN1, SQOR, RAB7B, RAPGEF5, PTX3, PRRG4, ETV6, CDC50B, AFAP1L2, DLL1, LIMK2, HK1, ARF6, SRC, DENND2D, TMEM171, THBD, AREG, TSPAN14, ZNF85, DYSF,
CHRNB1, IFNLR1, SCNN1A, GRHL3, BCL2L1, SLFN13, KRT19, RFFL, SHROOM2, C1QA, FMN1, ARPC2, SEMA7A, APOL1, ENC1, ZNF518B, VANGL2, MAST4, ARL4C, GPRIN2, GALNT3, CDH3, RIPK4, BMAL2, MAOA,
B3GNT5, TJP2, SELENOT, BCL11B, IFFO2, PAK2, CLDN7, CASP3, SP6, PDLIM4, CHIC2, JAG1, FAM111A, EFNB1, KDF1, PDCD1LG2, RAB25, C1orf116, KLRG2, FKBP5, STYK1, TMC8, CA2, DNAJC3, ADGRF4,
GRHL2, YWHAZ, PRKCH, DENND1C, GPSM3, GSTP1, RPSAP52, CDCP1, CD274, PLAU, DGKA, CYP4F11, LPAR3, CYP24A1, ADRB2, SAMHD1, ARG2, FRMD4B, KIAA1217, NCEH1, ITGA3, NTF4, INHBA, LSR, IL36G,
BLCAP, C6orf132, EMB, ESRP1, KRT6A, TMEM54, BNC1, BTBD7, INPP4B, TGFA, UGCG, MAJIN, WNT7A, ZFP36L1, CSF3, SLC37A2, SLCO2B1, TMEM255B, ALCAM, PTBP3, EHD4, ITGB6, CTC-359D24.3, ANKRD20A10P, RP11-402P6.12,
PTK2B, OVOL2, IGF2BP2, GPAT2, PALM2AKAP2, RNF152, PKP1, ANXA1, CDH1, LNX2, IL4I1, ADGRF1, ROBO3, RASSF6, PTPN12, CAPN1, NECTIN4, S100A14, RNF144B, CTCFL, GALNT14, EDARADD, ANXA8, TNFRSF6B, GALC,
ZBED2, NAA20, LRRC8C, SORL1, HCG4, SNX6, ACTR3, BNIP3P4, RASAL2, TSPAN1, TTC22, FKBP1A, SERPINB2, S100A10, COL22A1, ANXA2, F3, SOWAHB, PRSS50, LRRC8A, PLEKHB2, TNS4, TRAF1, HBEGF, CAPZA1,
PPP1R14C, CGB8, MAPRE1, CLDND1, VPS4B, FGFBP1, EPN3, TMBIM1, AC011513.3, LAMC2, ATP11B, GOLT1A, HTR7, GJB3, RAB38, KLF7, SERPINB7, CGB7, COL17A1, ITGA6, LRRC10B, MBOAT2, PAFAH1B2, VSTM2L, IL24,
ELAVL2, ITCH, ARHGEF35, GPR87, ABI3, PTPRZ1, RPS26P4, STEAP1B, EPHB2, CDHR1, MFSD2A, ZNF486, SDC4, RSPO4, GCH1, CDC42EP5, ABHD2, GM2A, CYP2J2, CST6, SPI1, CRYBG2, GRIP1, ARB2BP, OCIAD2

Transcription factor: IRF5 (interferon regulatory factor 5)
